Organism: Homo sapiens
Source: Enrichr library Jensen COMPARTMENTS
Set type: proteins located in a subcellular compartment
Resource: http://compartments.jensenlab.org/

Genes (81):
ADGRL4, AMELX, AMELY, ANLN, AOC3, ARF4, ASPH, BLNK, CCL27, CDC14A, CLPP, CLPX, CPE, CRYGD, CTNNBL1, CYP7A1, DHDDS, DYSF, EXOC1, EXOC4, EXOC6, FDX1, FHL1, GDF15, GOLPH3,
GPR176, GSC2, H6PD, HEY2, HEYL, HMGA1, KLHL27, LARP7, LEP, LYZ, MAML1, MAP4K2, MEI1, MMP20, MND1, MOCS2, MPG, MRTFA, MTHFR, NFIC, NPTXR, PI3, PLEK, PPP4R3A, PPP4R3B,
PYDC1, RBMY1A1, RIMS1, SAMHD1, SEC63, SENP6, SENP7, SEPTIN7, SLC35A2, SNAP25, SNX4, SRI, SSPN, TCAP, TFPI, TLR5, TPM1, TRPV5, TRPV6, UBL4A, UGT1A1, UGT1A3, UGT1A4, UGT1A6, UGT1A9,
UGT2B7, VARS2, VPS13A, VPS13B, VTI1B, YME1L1

Gene set: Intracellular immature spore
